Marthasterias glacialis: curated Gene Ontology annotations
Source: UniProt-GOA
Evidence codes: ISS sequence or structural similarity

protein-containing complex binding (molecular function, GO:0044877)
- P02285 (Histone H2B, sperm): enables, ISS (has input NuA4 histone acetyltransferase complex)
